Organism: Homo sapiens
Source: Enrichr library Rare Diseases AutoRIF Gene Lists
Set type: genes associated with a disease
Resource: https://amp.pharm.mssm.edu/geneshot/

Genes (21):
POMT2, CRPPA, MAK, TOR1AIP1, DMD, SELENON, LAMA2, PRKN, FHL1, TOR1AIP2, MTM1, BCL2, LARGE1, NRAP, FKTN, FKRP, POMGNT1, LMNA, POMT1, BAG3, MAL

Gene set: Spine rigid cardiomyopathy
